Organism: Homo sapiens
Source: DisGeNET, all sources
Class: Finding

Score 0.1 to 0.3 (43):
- AKT2 (AKT serine/threonine kinase 2)
- BIN1 (bridging integrator 1)
- ANK3 (ankyrin 3)
- BLK (BLK proto-oncogene, Src family tyrosine kinase)
- BRAF (B-Raf proto-oncogene, serine/threonine kinase)
- CEL (carboxyl ester lipase)
- DNM2 (dynamin 2)
- EDNRB (endothelin receptor type B)
- MTOR (mechanistic target of rapamycin kinase)
- GCK (glucokinase)
- GLI3 (GLI family zinc finger 3)
- HNF4A (hepatocyte nuclear factor 4 alpha)
- INS (insulin)
- PDX1 (pancreatic and duodenal homeobox 1)
- KCNJ11 (potassium inwardly rectifying channel subfamily J member 11)
- MECP2 (methyl-CpG binding protein 2)
- MYF6 (myogenic factor 6)
- NEUROD1 (neuronal differentiation 1)
- PAX4 (paired box 4)
- PIGA (phosphatidylinositol glycan anchor biosynthesis class A)
- PIK3CA (phosphatidylinositol-4,5-bisphosphate 3-kinase catalytic subunit alpha)
- PTCH1 (patched 1)
- PTEN (phosphatase and tensin homolog)
- RYR1 (ryanodine receptor 1)
- ABCC8 (ATP binding cassette subfamily C member 8)
- HNF1A (HNF1 homeobox A)
- UCP2 (uncoupling protein 2)
- LZTR1 (leucine zipper like post translational regulator 1)
- KLF11 (KLF transcription factor 11)
- PIGQ (phosphatidylinositol glycan anchor biosynthesis class Q)
- FIBP (FGF1 intracellular binding protein)
- PIGL (phosphatidylinositol glycan anchor biosynthesis class L)
- ABCC9 (ATP binding cassette subfamily C member 9)
- PIGN (phosphatidylinositol glycan anchor biosynthesis class N)
- APPL1 (adaptor protein, phosphotyrosine interacting with PH domain and leucine zipper 1)
- PIGT (phosphatidylinositol glycan anchor biosynthesis class T)
- SUFU (SUFU negative regulator of hedgehog signaling)
- TMCO1 (transmembrane and coiled-coil domains 1)
- PHIP (PHIP subunit of CUL4-Ring ligase complex)
- MTMR14 (myotubularin related protein 14)
- RNF135 (ring finger protein 135)
- DIS3L2 (DIS3 like 3'-5' exoribonuclease 2)
- HEPACAM (hepatic and glial cell adhesion molecule)

Disease: Large for gestational age
UMLS: C1848395
